Organism: Escherichia coli K-12
Source: Gene Ontology annotations
Aspect: molecular function
Evidence codes: IDA direct assay

Genes annotated directly (1):
- fklB (peptidyl-prolyl cis-trans isomerase FklB): enables, IDA PMID:8703024

GO term: FK506 binding
Binding to a 23-membered macrolide lactone FK506.
Identifier: GO:0005528
Parent terms: is a macrolide binding
